# Abnormal Intersomitic Vessel Morphology MP:0012253

Organism: Mus musculus
Source: Enrichr library MGI Mammalian Phenotype Level 4 2024
Set type: genes associated with a phenotype
Resource: http://www.informatics.jax.org/

Genes (20):
- Efnb2 (ephrin B2)
- Ptprj (protein tyrosine phosphatase receptor type J)
- Bcas3 (BCAS3 microtubule associated cell migration factor)
- Piezo1 (piezo-type mechanosensitive ion channel component 1)
- Sema3e (sema domain, immunoglobulin domain (Ig), short basic domain, secreted, (semaphorin) 3E)
- Mapk7 (mitogen-activated protein kinase 7)
- Ptprb (protein tyrosine phosphatase receptor type B)
- Hif1a (hypoxia inducible factor 1, alpha subunit)
- Zfp36l1 (zinc finger protein 36, C3H type-like 1)
- Cdh5 (cadherin 5)
- Plxnd1 (plexin D1)
- Pik3ca (phosphatidylinositol-4,5-bisphosphate 3-kinase catalytic subunit alpha)
- Foxo1 (forkhead box O1)
- Wasf2 (WASP family, member 2)
- Flna (filamin, alpha)
- Mib1 (MIB E3 ubiquitin protein ligase 1)
- Acvrl1 (activin A receptor, type II-like 1)
- Eng (endoglin)
- Fkbpl (FK506 binding protein-like)
- Myl7 (myosin, light polypeptide 7, regulatory)
